Organism: Homo sapiens
Source: Enrichr library Rummagene transcription factors
Set type: gene sets mined from supplementary tables of open-access papers
Resource: https://rummagene.com/

Genes (60):
SCRT1, DNAJB1, AKAP8L, RTP1, NDRG1, BRD4, ADIPOQ, EIF3H, ERICH5, FETUB, SKIL, DCSTAMP, CYP11B1, TNK2, CLDN11, SLC2A2, UBR5, ZNF696, ATP11B, TAF2, P3H2, CSMD3, NAALADL2, TMEM65, TBC1D31,
YWHAZ, LY6K, TRPS1, SERPINI1, TPRG1, OPLAH, RHPN1, SLA, TP63, DENND3, CCN4, PTX3, CPSF1, PIGX, RIMS2, PTK2, LRP12, B3GNT5, PLD1, PLAAT1, KIFC2, DSCC1, TOP1MT, COLEC10, CYP11B2,
OPA1, PIK3CA, SQLE, GOLIM4, DPYS, ECT2, AZIN1, FOXH1, TTC14, FZD6

Gene set: PMC4590705-13062 2015 86 MOESM1 ESM.xlsx-Gene A - TP53-Unnamed 12 TP53
Study: PMC4590705
